# NFIB-24661679-E16.5 LUNG-MOUSE

Organism: Mus musculus (genes given as human orthologs)
Source: Harmonizome dataset ChEA Transcription Factor Binding Site Profiles
Set type: transcription factor binding site profile
Association: gene-transcription factor binding site profile associations from low-throughput or high-throughput transcription factor functional studies
Measurement: association by data aggregation

Genes (531):
ABCA4, ABCC1, ABTB3, ACP1, ACSF2, ACTR3B, ADAMTS4, ADAMTSL2, ADAMTSL4, ADCY9, ADGRB2, ADGRG6, ADGRL1, ADRB1, AFDN, AGPAT3, AIDA, AIF1L, AK5, ALDOB, AMOT, AMOTL2, ANGPTL8, ANKFN1, ANKLE1,
ANKRD11, ANKRD37, ANO8, ANP32A, AP1AR, APBB1IP, APLNR, APOA1, AQP3, ARAP1, ARF1, ARFGAP2, ARHGAP40, ARHGAP44, ARHGEF19, ARID1A, ARL8A, ARMC12, ARRDC3, ASB17, ASXL2, ATF6B, ATG16L2, ATOH8, ATP13A2,
ATXN2, ATXN7L3, AXIN2, BACC1, BAHCC1, BBC3, BCL2L11, BCL9, BIN1, BIRC6, BMAL1, BMF, BOC, BRMS1L, BRPF3, BTBD16, BTG1, BTG3, C14orf180, C15orf61, C1GALT1C1, CABYR, CACNA2D1, CACTIN, CALM2,
CAPG, CASR, CBFA2T2, CBR3, CCDC166, CCDC43, CCDC88A, CCIN, CCL2, CCN1, CCNI, CCR10, CD83, CDC27, CDC7, CDK5R1, CDK5RAP2, CDK8, CDRT4, CENPU, CEP135, CETN3, CFB, CHD2, CHD7,
CHGB, CHMP4B, CHRDL1, CHRM4, CLDN12, CLMN, CLOCK, CLRN1, CLXN, CMYA5, CNIH1, CNOT4, CNOT6, COA3, COL13A1, COL6A6, COPB1, COQ8A, CORO2B, CPN2, CRIPTO, CRK, CSF1, CSMD3, CTNNA3,
CTNNB1, CUEDC1, CUL3, CUX1, CYB5A, DAAM2, DAP, DAPK1, DAPK3, DCAF10, DDX6, DHCR24, DHRS13, DIAPH1, DIAPH3, DICER1, DKK3, DMXL1, DNMBP, DNTTIP1, DPF1, DPP9, DUSP6, EEF1AKMT1, EHF,
EIF4ENIF1, ELF2, ELP3, ELP6, ENO1, EPB41L1, ERBB3, ERBIN, ERCC6L2, ERRFI1, ETV5, EXT1, EYA2, EZH1, FAM110A, FAM167A, FAM180A, FAM227B, FAM43A, FAM89A, FAT2, FBLN5, FBRSL1, FBXO2, FBXO43,
FCGRT, FDXACB1, FDXR, FHIT, FIGNL1, FILIP1L, FNDC3B, FNTA, FRMD4B, FRS3, GAP43, GART, GATB, GGA1, GLUL, GNB1, GNG4, GPATCH8, GPRC5A, GPRIN3, GRAMD1A, GRM4, H3-3B, HAAO, HDAC2,
HEXB, HEXD, HEXIM1, HEXIM2, HIC2, HIF1AN, HMGA1, HMGB4, HMOX2, HNRNPH3, HNRNPU, HOXB3, HSPA4, HTRA1, HTRA3, ID4, IGF2BP3, IGF2R, IGSF10, IL4I1, IL6R, ING1, INSIG1, IPO13, IRF2BP2,
IRF2BPL, ITFG1, ITGA2, ITIH4, JDP2, JPH2, JUN, KANK2, KCMF1, KCNJ16, KCNJ6, KCTD16, KICS2, KIDINS220, KIF13B, KIT, KLF6, KLK7, KPNA1, KRR1, LAMC1, LANCL2, LANCL3, LGALS1, LGMN,
LHFPL2, LIMD1, LNX1, LRRC32, LRRC4C, LRRC66, LRRC9, MALAT1, MALSU1, MAML3, MANBA, MAPK11, MAPK4, MCFD2, MED17, MED27, MEX3B, MGMT, MGST2, MICALL2, MIR26B, MIR511, MIR568, MIR99A, MIR99B,
MMP8, MPLKIP, MPND, MRGPRX3, MRPL12, MRPS18A, MTA1, MTF2, MUC1, MUCL1, MYL12B, MYLIP, NCOR2, NDE1, NDUFAF2, NECTIN2, NEDD1, NET1, NEURL2, NEUROG1, NFAT5, NFIL3, NFYB, NHERF1, NHLRC1,
NHSL2, NMUR2, NNAT, NOBOX, NPAS2, NPTXR, NR2E3, NR4A2, NREP, NRP2, NSUN6, NTN1, NUDT1, OCIAD1, OLIG3, OSMR, P4HA1, P4HA2, PABIR1, PAFAH1B2, PALM2AKAP2, PALMD, PAMR1, PAXBP1, PAXX,
PCDH19, PCDHGC3, PCIF1, PDE8A, PDGFC, PDP2, PDRG1, PDZRN3, PEBP4, PELO, PGAP4, PGP, PHLDA2, PHLDB1, PIN4, PKDCC, PLCG1, PLEKHA6, PLEKHG6, PLXND1, PNRC1, POLL, POLR3K, POMGNT2, POPDC3,
POU2F1, PPP1R15A, PPP2R5E, PREB, PRICKLE1, PRPF18, PRSS42P, PSAP, PTGIS, PTP4A3, PTPRG, QPCT, QSER1, QTMAN, RAB5A, RAD18, RANBP10, RARB, RASSF4, RBM33, RBM47, RELL1, RERE, RGS3, RHOF,
RIC8B, RILPL2, RLIM, RNF115, RNF182, RNF7, ROPN1, RORA, RPL6, RPUSD4, RREB1, RUSC2, SATL1, SCARNA17, SCCPDH, SCFD1, SCNN1A, SCUBE2, SDCBP2, SEC22B, SEMA6A, SERTAD2, SETD1A, SF3A3, SFI1,
SFSWAP, SGMS1, SGPP2, SGSM3, SIK1, SLC10A4, SLC12A9, SLC25A12, SLC35D4, SLC35F5, SLC38A12, SLC38A3, SLC45A1, SLC8B1, SMTNL2, SNAP25, SNRNP70, SNTA1, SNX2, SNX25, SOCS1, SOD1, SOX12, SOX4, SPAST,
SPPL2C, SPRED2, SRD5A2, SREK1, SRGN, SSBP2, SSC4D, ST3GAL3, ST6GAL1, ST7L, STARD13, STAT2, STK10, STK24, STRA13, STX4, SUFU, SULF1, SUSD1, SYNM, SYTL3, TARBP1, TBC1D16, TBC1D17, TCF21,
TCP11, TECPR1, TELO2, TEX2, TFAP2A, TGDS, TGFBR2, THAP1, TIAM2, TIPARP, TJP1, TLR5, TMC1, TMCO5A, TMCO6, TMEM125, TMEM176B, TMEM177, TMEM18, TMEM217, TMEM87A, TMEM97, TMPO, TNFSF15, TNRC18,
TOB1, TOR1AIP1, TP53RK, TRAPPC13, TRAPPC6B, TRIR, TSC22D4, TSGA10, TSN, TSPAN4, TSPAN9, TTC29, TTLL12, TXNDC11, TXNL4A, UBAP2, UBE2W, UBL4A, UBQLN1, UCK1, UCK2, UNK, UQCC4, UQCRC1, USP36,
UXS1, VANGL1, VAT1L, VDR, VGLL4, VPS16, VTCN1, VTI1B, WASF2, WDR26, WDR41, WDR75, WNT2, WNT7A, XIRP1, XTBD1, ZBTB6, ZBTB8A, ZBTB9, ZC4H2, ZFP36L1, ZFP36L2, ZFP62, ZMYND11, ZNF462,
ZNF616, ZNF622, ZNF652, ZNF704, ZNF746, ZNF800

Study: PMID:24661679
